GO term: photoreceptor disc membrane
Species: Macaca mulatta
Database: Gene Ontology annotations
Description: Stack of disc membranes located inside a photoreceptor outer segment, and containing densely packed molecules of photoreceptor proteins that traverse the lipid bilayer. Disc membranes arise as evaginations of the ciliary membrane during the development of the outer segment and may or may not remain contiguous with the ciliary membrane.
Identifier: GO:0097381
Parent terms: is a organelle membrane; part of photoreceptor outer segment
Child terms with annotated genes: cone photoreceptor disc membrane (3); rod photoreceptor disc membrane (3)
Aspect: cellular component
Evidence codes: IEA electronic annotation

Genes annotated directly: located in, IEA (10):
- GNAT1 (G protein subunit alpha transducin 1)
- GNAT2 (G protein subunit alpha transducin 2)
- GUCA1A (guanylate cyclase activator 1A)
- GUCA1B (guanylate cyclase activator 1B)
- GUCA1C (guanylate cyclase activator 1C)
- GUCY2D (guanylate cyclase 2D, retinal)
- GUCY2F (guanylate cyclase 2F, retinal)
- PCDHB13 (protocadherin beta 13)
- RHO (rhodopsin)
- SPTBN5 (spectrin beta, non-erythrocytic 5)

Further genes annotated to more specific terms (4):
- PDE6A (phosphodiesterase 6A)
- PDE6B (phosphodiesterase 6B)
- PDE6C (phosphodiesterase 6C)
- PDE6H (phosphodiesterase 6H)
